PMC9996951-40659 2023 417 MOESM3 ESM.xlsx-Osteo Vs MSC Array2 Hypo Er Txt-2 UCSC NAME MSC
Homo sapiens, Enrichr library Rummagene transcription factors

Study: PMC9996951
Set type: gene sets mined from supplementary tables of open-access papers
Resource: https://rummagene.com/

Genes (60):
PRB2, STON1, SSC4D, C2CD4D, AGBL4, PCDHGA6, UBE3B, UBAC2, TMEM8B, RIOX1, DENND10P1, PRH1, TMEM97, RAPGEF4, TMED7-TICAM2, MRPS34, TIMM10B, GP1BB, MATN4, RPS18, DDAH1, PRB3, DCLK1, GPR87, SYN1,
GPR17, CNTNAP2, CSNK1G2, HMGA2, COP1, DENND10, DDB1, FKBPL, SYN3, SOX2, PRMT1, RPL30, ZNF146, CRELD2, CDH23, CLCF1, SLA, PRB4, STON1-GTF2A1L, ZNF597, FILIP1L, NPAT, DUSP8, TMED7, ZGRF1,
FBXL18, RIPK3, CMTM1, RAI1, RAB3D, PPP4R2, PRH2, SPON2, PRB1, SH3BGRL3
